Organism: Canis lupus familiaris
Source: Gene Ontology annotations
Aspect: biological process
Evidence codes: IBA biological aspect of ancestor; IEA electronic annotation

Genes annotated directly (4):
- TOPORS (TOP1 binding arginine/serine rich protein, E3 ubiquitin ligase): involved in, IBA; IEA
- RAD18 (RAD18 E3 ubiquitin protein ligase): involved in, IEA; IBA
- FANCL (FA complementation group L): involved in, IBA; IEA
- TOPORSL (topoisomerase I binding, arginine and serine rich like): involved in, IBA; IEA

Genes annotated directly: involved in, IEA (27):
DTL HUWE1 ITCH KBTBD8 KLHL22 LOC119877539 MARCHF7 MGRN1 MSL2 NEURL1 OBI1 PEX12 PEX2 PRKN RNF10 RNF220 STUB1 TRIM21 TRIM25 TRIM37 TRIM41 TRIM56 UBE2E2 UBE2E3 UBE2T
UBE2W UBE3D

GO term: protein monoubiquitination
Addition of a single ubiquitin group to a protein.
Identifier: GO:0006513
Synonyms: protein monoubiquitinylation; protein monoubiquitylation
Parent terms: is a protein ubiquitination
